Transcription factor: GTF3A (general transcription factor IIIA)
Species: Homo sapiens
Database: ChEA3 tissue library, heart
Content: genes co-expressed with the factor in samples of this tissue

Co-expressed genes (300):
NDUFA12, SUCLG1, MSRB2, DBI, ANAPC16, FUNDC2, NDUFA8, MRPL33, HAX1, NDUFC1, COX4I1, MRPL24, NDUFA6, TMEM126A, ATP5PO, COX5A, UQCRFS1, NDUFB10, COX14, NDUFS5, NDUFB3, SDHB, NDUFA1, MPC2, NDUFB2,
SELENOK, ATP5MC1, SOD1, NDUFB9, COXFA4, ETFA, UQCC2, UQCRH, NDUFB6, PCMT1, ATP5PF, SERPINB6, COX6B1, MRPS24, KGD4, PEBP1, FABP3, NENF, RSAD1, NDUFB8, PRADC1, CRYAB, TOMM40L, CHCHD4, MRPL34,
NDUFA13, UBL4A, COX5B, UQCRB, BCL7B, NDUFS3, MRPL16, MRPL40, TIMMDC1, CISD1, COQ3, NDUFB5, UBE2D4, FBXW4, CHCHD10, SLC25A4, NDUFB4, ECHS1, NDUFB11, ADI1, TMEM205, DYNLL2, RAB4A, NDUFAF4, MLX,
MAF1, MARCHF2, GATB, TCAP, CIAO2B, NDUFAF1, POLR2J, UBE2B, COQ6, MRPL41, MICOS10, NDUFB7, THOC7, EIF3K, TTC1, SNAPIN, CHPT1, MRPS18B, FLOT1, COMMD3, TMEM120A, DBNDD2, ISCA1, PXMP2, CMC4,
ATP5ME, MTRES1, CYC1, LYRM1, ECI2, S100A1, APOO, HIBADH, GRPEL1, CAV3, TM2D3, C6orf136, HSPB8, ATPAF1, MOCS2, SERP2, COPS5, NFS1, MGST2, MICU2, PDHA1, HINT2, TIMM8B, NDUFAB1, TIMM21,
CISD3, MRPL20, MRPS11, GYPC, GYG1, CLTB, CCDC107, HSPB3, RTN4IP1, TMEM242, CPTP, UQCRQ, PCBD1, DCXR, LAMTOR5, COX6A2, FXYD1, C3orf18, CDC37L1, PLPP7, SFXN4, CKMT2, FDX1, MTERF3, CYCS,
AS3MT, NDUFS2, RILP, BCS1L, MSRA, SLC25A11, NDUFS8, POLR3GL, TRIM54, SMDT1, TUSC2, ITGB1BP1, RDH14, PMP22, SLC25A28, HADHB, EIF1B, ANKRD9, GHITM, AURKAIP1, GLRX2, UBE2QL1, HMOX2, MYOZ2, SURF1,
SELENOW, BTBD6, FH, MRPS17, TMEM109, ATP5MF, SDR39U1, MTX2, TMEM203, MRPL12, C1orf115, MAP1LC3A, CHCHD2, PHYH, SCHIP1, NAXE, COX6C, MRPL21, PLPBP, MRPL15, GOT1, TNNI3, BCL2L2, SNRNP25, COQ2,
MT-ND3, ATP5PB, DUSP22, SNX3, PEBP4, HIKESHI, PTGDS, ENTPD6, ECSIT, SMIM20, DUSP26, VPS4A, MACROD1, NDUFA5, VDAC1, CTSH, DMAC2, MDH2, ABHD10, TLE5, MRPL38, PDHB, UXT, CNBP, EEF1A2,
RIDA, PTP4A3, DDO, TNNC1, PPP2R5A, ATP5MJ, DNAJC19, CDK2AP2, ZNF768, ATP5F1C, UQCRC2, MGST3, TRIM69, INPP5K, NDUFAF6, ATP5F1D, NDUFA11, MKKS, ACOT8, USF2, REEP5, ECH1, RAB6B, COA3, HIGD1A,
BAG1, SH3RF2, NDUFA7, MCEE, TMEM50B, TMEM273, RPP25L, NKAPL, FAM50B, SPATA24, CLYBL, PLGRKT, MDH1, SIRT3, FXN, ARMH3, ARHGAP27, NDUFA9, NUDT8, VEGFB, NDUFA10, MARCHF9, NDUFAF2, PERM1, CIDEB,
PTGES2, HIGD1B, SIRT2, LSM10, MRPL1, LRRC20, ACAA2, CH507-9B2.3, DTNBP1, SYPL1, TCF15, PPP2CB, BDH1, LYSET, FKBP3, NDUFS4, BORCS7, HABP4, GOT2, ACSS1, ESRRA, WI2-1896O14.1, COQ8A, ACADS, CKM
